GO term: protein-arginine deiminase activity
Species: Pseudomonas aeruginosa PAO1
Database: Gene Ontology annotations
Description: Catalysis of the reaction: H2O + L-arginyl-[protein] = L-citrullyl-[protein] + NH4+, resulting in citrullination of the target protein. This reaction is calcium-dependent.
Identifier: GO:0004668
Parent terms: is a hydrolase activity, acting on carbon-nitrogen (but not peptide) bonds, in linear amidines
Aspect: molecular function
Evidence codes: IEA electronic annotation

Genes annotated directly (1):
- aguA (agmatine deiminase): enables, IEA
